response to muramyl dipeptide
Rattus norvegicus, Gene Ontology annotations

Any process that results in a change in state or activity of an organism (in terms of movement, secretion, enzyme production, gene expression, etc.) as a result of a muramyl dipeptide stimulus. Muramyl dipeptide is derived from peptidoglycan.

Identifier: GO:0032495
Parent terms: is a response to nitrogen compound; is a response to oxygen-containing compound
Child terms with annotated genes: detection of muramyl dipeptide (1); cellular response to muramyl dipeptide (10)
Aspect: biological process
Evidence codes: IDA direct assay; IEA electronic annotation; ISO sequence orthology; ISS sequence or structural similarity

Genes annotated directly (4):
- Jag1 (jagged canonical Notch ligand 1): involved in, ISO
- Nagk (N-acetylglucosamine kinase): involved in, ISS; ISO
- Nlrp1a (NLR family, pyrin domain containing 1A): involved in, ISO
- Nod2 (nucleotide-binding oligomerization domain containing 2): acts upstream of or within, ISO | involved in, IDA PMID:16973131; IEA; ISO

Genes annotated directly: involved in, IEA; ISO (4):
- Erbin (erbb2 interacting protein)
- Inava (innate immunity activator)
- Notch1 (notch receptor 1)
- Tnfaip3 (TNF alpha induced protein 3)

Genes annotated directly: acts upstream of or within, ISO (4):
Mapk14, Nfkbia, Rela, Card9

Further genes annotated to more specific terms (9):
- Arhgef2 (Rho/Rac guanine nucleotide exchange factor 2)
- Chmp5 (charged multivesicular body protein 5)
- Irf5 (interferon regulatory factor 5)
- Ldoc1 (LDOC1, regulator of NFKB signaling)
- Nod1 (nucleotide-binding oligomerization domain containing 1)
- Ptpn22 (protein tyrosine phosphatase, non-receptor type 22)
- Ripk2 (receptor-interacting serine-threonine kinase 2)
- Trim41 (tripartite motif-containing 41)
- Vim (vimentin)
